Thyroid Neoplasms
Homo sapiens, miEAA, HMDD precursor

microRNAs (78):
hsa-let-7b, hsa-let-7e, hsa-let-7f-5p, hsa-mir-1-1, hsa-mir-1-2, hsa-mir-100, hsa-mir-106b, hsa-mir-10b, hsa-mir-122, hsa-mir-125b-1, hsa-mir-125b-2, hsa-mir-126, hsa-mir-127, hsa-mir-129-1, hsa-mir-129-2, hsa-mir-130a, hsa-mir-133b, hsa-mir-138-1, hsa-mir-138-2, hsa-mir-141, hsa-mir-142, hsa-mir-144, hsa-mir-145, hsa-mir-146a, hsa-mir-146b,
hsa-mir-148a, hsa-mir-149, hsa-mir-150, hsa-mir-151a, hsa-mir-151b, hsa-mir-154, hsa-mir-155, hsa-mir-181a-1, hsa-mir-181a-2, hsa-mir-183, hsa-mir-191, hsa-mir-195, hsa-mir-197, hsa-mir-199b, hsa-mir-19a, hsa-mir-200a, hsa-mir-200b, hsa-mir-200c, hsa-mir-204, hsa-mir-205, hsa-mir-206, hsa-mir-20a, hsa-mir-21, hsa-mir-211, hsa-mir-218-2,
hsa-mir-22, hsa-mir-221, hsa-mir-222, hsa-mir-224, hsa-mir-25, hsa-mir-302b, hsa-mir-30d, hsa-mir-31, hsa-mir-323a, hsa-mir-326, hsa-mir-328, hsa-mir-339, hsa-mir-340, hsa-mir-34b, hsa-mir-370, hsa-mir-371a, hsa-mir-375, hsa-mir-4295, hsa-mir-486-1, hsa-mir-539, hsa-mir-551b, hsa-mir-618, hsa-mir-625, hsa-mir-7-1, hsa-mir-7-2,
hsa-mir-7-3, hsa-mir-92a-1, hsa-mir-92a-2
